Organism: Gallus gallus
Source: Gene Ontology annotations
Aspect: biological process
Evidence codes: IEA electronic annotation; ISS sequence or structural similarity

Genes annotated directly (2):
- ENTPD5 (ectonucleoside triphosphate diphosphohydrolase 5): acts upstream of positive effect, ISS
- SELENOF (selenoprotein F): involved in, IEA

GO term: 'de novo' post-translational protein folding
The process of assisting in the correct noncovalent folding of newly formed polypeptides or folding intermediates of polypeptides that have exited the ribosome and/or have been stabilized and transferred by other chaperone proteins. This process could involve several cycles of ATP hydrolysis.
Identifier: GO:0051084
Synonyms: 'de novo' posttranslational protein folding
Parent terms: is a 'de novo' protein folding
